Organism: Homo sapiens
Source: DisGeNET, all sources
Class: Neoplastic Process

Score below 0.1, mostly text-mined (10):
- CSF1 (colony stimulating factor 1)
- CSF2 (colony stimulating factor 2)
- AR (androgen receptor)
- CBL (Cbl proto-oncogene)
- CLU (clusterin)
- COL6A3 (collagen type VI alpha 3 chain)
- CSF1R (colony stimulating factor 1 receptor)
- JAK2 (Janus kinase 2)
- NTRK1 (neurotrophic receptor tyrosine kinase 1)
- SST (somatostatin)

Disease: Nodular tenosynovitis
UMLS: C0588125
